# Triglycerides

Organism: Homo sapiens
Source: Harmonizome dataset dbGAP Gene-Trait Associations
Set type: trait
Association: gene-trait associations curated from genetic association studies
Measurement: genetic association by data aggregation from genome-wide association and other genetic association studies

Genes (244):
ZPR1, GCKR, CELSR2, TBL2, APOB, DOCK7, SUGP1, DSCAML1, LPL, APOA5, FADS1, TDRKH, BUD13, ADGRL2, BAZ1B, GRM7, GALNT2, EDN3, CHD7, JMJD1C, TIMD4, AFF1, FRMD5, CACNA1D, PCIF1,
MLXIPL, BLZF1, LOC100287651, TAGLN, PCSK7, EPHA4, KRTAP1-3, PLCL2, TYW1B, SUSD4, CASC15, FBXL7, SPON1, MARCHF1, BACE2, PINX1, ZNF664, CAPN3, XKR6, RASSF8, PLA2G6, ZNF101, SIK3, GHRL, CCDC102B,
CD180, IL1RAPL1, GALNTL6, ITPK1, METAP1, PDE4D, ZMIZ1, RB1, FAM117B, PCNT, CAMKMT, CCSER1, TSHZ2, JAKMIP1, LPIN2, NTM, GLIS3, ITPR1, KMT2C, ATP13A5, TEK, NUP37, CPNE4, PRSS38, FLRT2,
DCHS2, SEMA6D, ALDH2, SOX5, IKZF2, ESRRG, EHF, PPARGC1B, ARHGAP15, VPS35L, SYT9, TAFA1, GNG4, GBE1, MDGA2, CLNK, FADS2, CCSER2, TTC13, DAB1, DPP4, RABGAP1L, MAGI1, NID2, ADGRB3,
FRMPD4, ASH2L, APOC1, LMBRD1, GRID1, PRRX1, STK31, SYNE1, SLC12A8, NRXN1, COBLL1, CNTNAP5, RAP1GDS1, SFPQ, MAGI2, BMAL1, DTWD2, RTL4, SCFD1, TTN, ASTN1, FRZB, SSBP3, PSMA8, ARHGAP26,
PEBP4, F13A1, FAM135B, COL1A1, PPP1R2B, PKHD1, PDE1C, PCDH9, PDE10A, RBFOX3, SCGN, CPLX2, KLHL13, MASTL, DOCK4, GPM6A, COL27A1, NARS2, PTPRD, FRMPD1, NBPF3, KEL, UBA5, HCG27, RGS7,
CDH7, TOMM40, MICB, PRG4, GCK, TMOD1, SCN3B, NXPH1, CCP110, ACOXL, NRG1, CERS3, KCNK2, LPP, DIP2C, LTBP1, PTN, TRDN, CCDC141, FBLN5, MARCO, AIRE, PFKL, AVEN, VIT,
LAMA1, HS3ST4, PALM2AKAP2, GRIK2, POMC, PACRG, DLGAP2, CSMD1, NCAM2, SV2C, EPS8, RPL7P16, LGI2, IGFBP4, SOBP, RTN4, EPB41L4A, GRM8, CAPSL, HMBOX1, ARHGEF28, KCNK13, MUSK, POLR2A, PARVA,
BRD2, ST13P8, NOTCH4, SPNS2, ERC2, SPATA31H1, DPYD, MLIP, POU6F2, ARHGEF38, PFKP, SRGAP3, QRFPR, PLXDC2, KCNIP4, PRKAA2, ZC3H7A, SLC26A5, TTC9, EIF2AK1, PRPF31, PPM1H, ZRANB3, R3HDM1, IQGAP2,
PDXDC1, FYN, CADPS2, GALNT17, TMC5, PCDH15, PLEKHG1, LRIG1, ANK3, UTP20, KIAA1217, HDAC4, SGCZ, CENPI, ACBD6, IFITM10, EPHA3, GALNT15, ENTPD5
